Organism: Arabidopsis thaliana
Source: Gene Ontology annotations
Aspect: biological process
Evidence codes: IEA electronic annotation

Genes annotated directly (1):
- GSH1 (glutamate-cysteine ligase): involved in, IEA

Further genes annotated to more specific terms (40):
THY-1 SHM2 AT2G21550 EDA36 AT3G07270 PANC AT5G34780 PANB2 SHM4 AT4G00600 5-FCL FOLB2 DFD KPHMT1 SHM7 GLA1 AT1G69190 AT2G20830 SHM3 MIPS1 AT2G38660 SHM1 AT3G12290 ADCL DFC
MTHFR1 MTHFR2 ALDH10A9 DFB PSS1 SHM6 FOLB1 emb1997 FOLB3 AT4G30000 THY-2 THFS ALDH10A8 GSH2 EMB3127

GO term: modified amino acid biosynthetic process
The chemical reactions and pathways resulting in the formation of compounds derived from amino acids, organic acids containing one or more amino substituents.
Identifier: GO:0042398
Synonyms: amino acid derivative biosynthetic process; cellular amino acid derivative anabolism; cellular amino acid derivative biosynthesis; cellular amino acid derivative biosynthetic process; cellular amino acid derivative formation; cellular amino acid derivative synthesis
Parent terms: is a modified amino acid metabolic process; is a biosynthetic process
Child terms with annotated genes: amino-acid betaine biosynthetic process (2); phosphatidylserine biosynthetic process (2); glutathione biosynthetic process (2); folic acid-containing compound biosynthetic process (31); pantothenate biosynthetic process (4)
